Organism: Mus musculus
Source: Gene Ontology annotations
Aspect: biological process
Evidence codes: IMP mutant phenotype

Genes annotated directly (1):
- Atp2a2 (ATPase, Ca++ transporting, cardiac muscle, slow twitch 2): acts upstream of or within, IMP PMID:14561754

Further genes annotated to more specific terms (32):
- Akt1 (Akt serine/threonine kinase 1)
- Arhgef10l (Rho guanine nucleotide exchange factor 10-like)
- Armc5 (armadillo repeat containing 5)
- Atf4 (activating transcription factor 4)
- Atg10 (autophagy related 10)
- Bcl2l11 (BCL2 like 11)
- Bid (BH3 interacting domain death agonist)
- Ccdc47 (coiled-coil domain containing 47)
- Ddit3 (DNA-damage inducible transcript 3)
- Eif2a (eukaryotic translation initiation factor 2A)
- Eif2ak3 (eukaryotic translation initiation factor 2 alpha kinase 3)
- Eif2s1 (eukaryotic translation initiation factor 2, subunit 1 alpha)
- Erlin1 (ER lipid raft associated 1)
- Erlin2 (ER lipid raft associated 2)
- Gsk3b (glycogen synthase kinase 3 beta)
- Hspa5 (heat shock protein family A (Hsp70) member 5)
- Ins2 (insulin II)
- Insig1 (insulin induced gene 1)
- Insig2 (insulin induced gene 2)
- Manf (mesencephalic astrocyte-derived neurotrophic factor)
- Nfe2l2 (nuclear factor, erythroid derived 2, like 2)
- Ppp1r15b (protein phosphatase 1, regulatory subunit 15B)
- Qrich1 (glutamine-rich 1)
- Rpap2 (RNA polymerase II associated protein 2)
- Scap (SREBF chaperone)
- Selenos (selenoprotein S)
- Srebf1 (sterol regulatory element binding transcription factor 1)
- Srebf2 (sterol regulatory element binding factor 2)
- Tmco1 (transmembrane and coiled-coil domains 1)
- Tmed2 (transmembrane p24 trafficking protein 2)
- Trp53 (transformation related protein 53)
- Wfs1 (wolframin ER transmembrane glycoprotein)

GO term: ER-nucleus signaling pathway
The series of molecular signals that conveys information from the endoplasmic reticulum to the nucleus, usually resulting in a change in transcriptional regulation.
Identifier: GO:0006984
Synonyms: endoplasmic reticulum to nucleus signaling pathway; endoplasmic reticulum-nuclear signaling pathway; ER to nucleus signaling pathway; ER to nucleus signalling pathway; ER-nuclear signaling pathway; ER-nuclear signalling pathway
Parent terms: is a intracellular signal transduction
Child terms with annotated genes: ER overload response (14); SREBP signaling pathway (11); PERK-mediated unfolded protein response (9); ATF6-mediated unfolded protein response (1)
